Deropeltis sp. Kenya: curated Gene Ontology annotations
Source: UniProt-GOA
Evidence codes: EXP inferred from experiment

extracellular region (cellular component, GO:0005576)
- P84378 (Periviscerokinin-2.1): located in, EXP PMID:15626499
